ESX1 (Homo sapiens): relations recorded in curated interaction databases

ESX1 interacts with APOA1 (BIND) [PMID 15897875]; ATM (BIND) [PMID 15897875]; BIRC2 (BIND) [PMID 15897875]; BIRC3 (BIND) [PMID 15897875]; CCND1 (BIND) [PMID 15897875]; CD82 (BIND) [PMID 15897875]; CSTF3 (BIND) [PMID 15897875]; CTSD (BIND) [PMID 15897875]; DDB2 (BIND) [PMID 15897875]; DLG2 (BIND) [PMID 15897875]; EHD1 (BIND) [PMID 15897875]; EXOC2 (IntAct/BioGRID) [PMID 21988832]; FGF4 (BIND) [PMID 15897875]; FLI1 (BIND) [PMID 15897875]; FLRT1 (BIND) [PMID 15897875]; FOSL1 (BIND) [PMID 15897875]; GAL (BIND) [PMID 15897875]; GSTP1 (BIND) [PMID 15897875]; GTF2H1 (BIND) [PMID 15897875]; HBB (BIND) [PMID 15897875]; HBE1 (BIND) [PMID 15897875]; IGF2 (BIND) [PMID 15897875]; IGF2-AS (BIND) [PMID 15897875]; LMO1 (BIND) [PMID 15897875]; MEN1 (BIND) [PMID 15897875].
ESX1 interacts with MMP1 (BIND) [PMID 15897875]; MRPL23 (BIND) [PMID 15897875]; NCAM1 (BIND) [PMID 15897875]; NUP98 (BIND) [PMID 15897875]; PC (BIND) [PMID 15897875]; PLEKHB1 (BIND) [PMID 15897875]; PRCP (BIND) [PMID 15897875]; PYGM (BIND) [PMID 15897875]; RASGRP2 (BIND) [PMID 15897875]; RBL1 (BIND) [PMID 15897875]; RELA (BIND) [PMID 15897875]; RNF123 (BioGRID) [PMID 29676528]; RRM1 (BIND) [PMID 15897875]; SF1 (BIND) [PMID 15897875]; SLC1A2 (BIND) [PMID 15897875]; SLC3A2 (BIND) [PMID 15897875]; SLC6A5 (BIND) [PMID 15897875]; SPI1 (BIND) [PMID 15897875]; SYT8 (BIND) [PMID 15897875]; TCN1 (BIND) [PMID 15897875]; TMEM41B (BIND) [PMID 15897875]; TRAP1 (IntAct/BioGRID) [PMID 21988832]; TRIM5 (BIND) [PMID 15897875]; TRIM6 (BIND) [PMID 15897875]; TSPAN32 (BIND) [PMID 15897875].
ESX1 interacts with UVRAG (BIND) [PMID 15897875]; WEE1 (BIND) [PMID 15897875]; ZPR1 (BIND) [PMID 15897875].